Organism: Caenorhabditis elegans
Source: Alliance of Genome Resources curated wild-type expression

Genes expressed here (1):
- K04F10.2 (Protein KATNIP homolog): (Nematoda Life Stage, in situ reporter) PMID:26714646

Structure: int8L post-embryonic
Post-embryonic, binucleated int8L.
Identifier: WBbt:0008235
Parent terms: is a intestinal cell; is a syncytium
